STAG2 (Homo sapiens): relations recorded in MSigDB transcription factor motif sets

STAG2 has its expression controlled by ATF3; ATP12A; BPTF; CDC5L; CEBPA; CUX1; E2F1; E2F4; EBF2; ELK1; FOXA1; FOXD3; FOXF2; FOXJ1; FOXN1; FOXO4; FOXQ1; GATA1; GATA4; GCM1; GTF2A1; GTF2A2; GTF3A; HNF1A; HNF4A.
STAG2 has its expression controlled by HOXA4; HSF1; HSF2; IRF1; KAT2B; LEF1; MAX; MAZ; MEF2A; MYB; MYC; NFE2L1; NR1H3; NRF1; PAX4; PAX5; PBX1; POU2F1; POU3F1; POU6F1; RB1; RREB1; RXRB; SOX5; SP1.
STAG2 has its expression controlled by SP3; SPZ1; SREBF1; SRF; SRY; TAL1; TCF3; TCF4; TFCP2; TFDP1; VDR; VSX1; ZEB1; ZIC3.